Organism: Homo sapiens
Source: ChEA3 tissue library, muscle
Content: genes co-expressed with the factor in samples of this tissue

Co-expressed genes (300):
TMSB4Y, ZNF93, RPL5P4, AC027612.3, PRLHR, RPS4XP1, AKR1D1, TPM4P1, HNRNPA1P14, AC019181.3, EEF1B2P7, SPATA31A7, NOTO, ZNF157, RPL23AP48, ZNF876P, EEF1B2P1, RPL7P52, RPS4XP14, RP11-553P9.1, RPL23AP32, RP11-295P9.2, RP11-52B19.10, CTD-2561J22.2, AL023875.1,
HADHAP1, RPL7P11, ZNF681, AC105339.1, GAPDHP70, BTF3P12, NPM1P37, EEF1A1P30, GAPDHP25, YBX1P10, ST13P15, TPI1P3, NPM1P27, RP11-643G16.4, GAPDHP74, EIF4BP5, TPT1P10, GAPDHP72, YWHAEP5, ZNF257, RP11-133N21.7, EEF1A1P25, HSPD1P1, SPATA31C1, ZNF737,
CTD-2270N23.1, RP11-280O24.3, RP11-467H10.1, ST13P13, CFHR3, AC010412.1, AC022405.1, PARP1P1, TPM3P6, RP11-577H5.1, HMGB1P14, INSL3, NPM1P26, RPSAP21, RPL7P23, RP4-764D2.1, GRAMD4P7, RPL5P23, RPSAP14, HNRNPA1P50, RPL23AP58, ATP1B1P1, ADAM3A, RP11-438L7.3, TPT1P5,
ANKRD62, RPL19P20, HSPA8P4, RPL5P30, CTD-2010I16.1, HNRNPLP2, RP11-744H18.1, ABCC11, HNRNPA1P16, HSPA9P1, RPL21P135, RP11-75L1.2, HSPB9, ATP5PDP4, FTH1P7, RP11-507E23.1, AC009245.3, HMGB1P3, BMS1P15, ZNF90P3, TPT1P4, ATP5F1AP3, OR4F13P, EEF1B2P4, AF111168.1,
RP11-346M5.1, ZNF486, HSP90AB4P, RPL13AP3, GAPDHP65, RPL10AP1, RP11-328C8.2, RPL10AP6, EEF1A1P19, BMS1P8, NPM1P25, FFAR1, RPSAP47, UBE3AP2, SKP1P1, EIF3EP1, UGT2B15, ZNF85, HMGB1P31, EEF1GP3, PADI1, TNPO1P1, CH17-260O16.1, RPSAP6, RP11-64K7.1,
HERC2P10, RPL24P7, HMGB1P39, HMGB1P11, AC017035.2, AC017081.1, AC017081.3, RP11-146N23.1, SEC14L1P1, HSPA8P14, DBIL5P2, HSPD1P16, SDR16C6P, AC064850.4, GGNBP1, CCT8P1, ERICH3, RP11-255H23.2, GPR26, SLC25A3P2, GTF2IP5, TPT1P14, TNPO1P2, RP11-927P21.5, HMGB1P8,
HNRNPA1P35, RP11-1H15.1, HNRNPA1P53, IPO8P1, ATP5F1AP2, CTA-351J1.1, GAPDHP76, TPT1P12, RP11-480I12.9, EEF1B2P3, RP11-516A11.1, RP11-439L8.2, EEF1A1P14, HSP90B2P, RP11-259P15.3, RPS7P11, AQP6, TFF2, EEF1A1P4, DNAAF6, RPL5P9, RPL7AP60, CYP21A2, RP11-281O15.7, RP11-379K17.5,
HNRNPA1L2, AC026248.1, RP11-278C7.1, RPL23AP18, RP11-1348G14.1, AP000687.1, XKR5, RPL6P2, ST13P5, ACTG1P12, CTC-543D15.1, AC139143.2, RPL5P24, BNIP3P37, HMGB1P21, RPS6P2, RPL24P8, RP11-1072C15.1, RP11-534L20.4, RGPD3, RP4-814D15.2, RP11-397E7.1, DIRAS2, STMND1, RP3-445O10.1,
RPS7P8, ZNF684, DHX9P1, RP11-153M3.1, RPL7P36, KCNAB3, GAPDHP60, AC111200.2, NPM1P19, NDE1P2, RP11-33O4.2, EIF4A2P3, RPL7P8, RP11-618N24.1, GAPDHP73, RP11-69M1.3, RP4-682C21.2, HSPD1P5, LDHBP1, RPL23P2, RP11-553N16.1, ALDOAP1, SERBP1P5, SERBP1P6, PLEKHS1,
AC000089.3, EIF3LP2, RGPD4, EEF1A1P32, ECT2L, RP11-216N14.7, RPL7P49, RP11-92K2.2, RP11-570L14.1, ACTG1P21, ADGRF5P1, FTH1P16, RP5-875O13.6, RP11-462L8.2, GAPDHP71, RPL7AP26, GAPDHP61, ACOXL, RP4-604A21.1, TBC1D27P, HNRNPA1P47, PMCHL1, NBPF2P, AC079834.1, ILDR1,
RP11-144C15.2, HNRNPA1P59, NPM1P18, RPL23AP6, NPM1P42, EEF1A1P3, NBPF17P, RPL4P5, NPM1P6, CTD-2086L14.1, DLEC1, ST13P20, HNRNPKP2, TMEM78, ASMT, CTB-52I2.4, RP1-89D4.1, AC091633.2, CTB-47B8.5, SUCLA2P1, RP11-613H2.2, TCP1P1, RP11-228M15.1, IPO7P2, MYL12BP1,
AC010240.2, RP11-627K11.1, RP4-738P11.3, NPM1P12, HSPD1P8, GAPDHP21, RPL5P14, NUCLEOLINP1, CIBAR1P2, PRDX3P1, RPL7AP66, RP11-466F5.6, MAGEB3, FTH1P21, MORF4, RP11-451F14.1, AC133644.3, RPSAP43, RP11-219G10.1, DDX6P2, RP11-638I2.10, AP006285.1, AP006285.2, RPSAP45, RPL23AP52

Transcription factor: ZNF682 (zinc finger protein 682)
